SALICYLANILIDE
Homo sapiens, Probes & Drugs

Targets (10):
- HTT (huntingtin): biochemical pActivity 4.65
- MEN1 (menin 1): biochemical pActivity 4.4
- HSD17B10 (hydroxysteroid 17-beta dehydrogenase 10): biochemical pActivity 4.5
- KMT2A (lysine methyltransferase 2A): biochemical pActivity 4.4
- KDM4E (lysine demethylase 4E): biochemical pActivity 4.6
- AMPC: biochemical pActivity 5.6
- LMNA (lamin A/C): biochemical pActivity 4.5
- EGFR (epidermal growth factor receptor): biochemical pActivity 4.3
- TP53 (tumor protein p53): biochemical pActivity 4.9
- HPGD (15-hydroxyprostaglandin dehydrogenase): biochemical pActivity 4.55
